# DRUG-INDUCED LIVER INJURY (FLUCLOXACILLIN)

Organism: Homo sapiens
Source: Enrichr library GWAS Catalog 2025
Set type: genes mapped to variants associated with a trait
Resource: https://www.ebi.ac.uk/gwas

Genes (10):
ALG10B, HLA-A, HLA-B, HLA-C, HLA-DQA1, HLA-DQB1, HLA-DRB1, MCTP2, OR5H2, ST6GAL1
